GOBP_MICROGLIAL_CELL_ACTIVATION_INVOLVED_IN_IMMUNE_RESPONSE
Homo sapiens, MSigDB 2026.2.Hs, GO biological process

microglial cell activation involved in immune response

Exact source: GO:0002282

Members (8):
IL33 CX3CR1 IL1R1 TREM2 GRN IL1RAP TYROBP IL1B
